Organism: Xenopus tropicalis
Source: Gene Ontology annotations
Aspect: molecular function
Evidence codes: IBA biological aspect of ancestor; IEA electronic annotation; ISS sequence or structural similarity

Genes annotated directly (4):
- ctbp1 (C-terminal binding protein 1): enables, IBA
- ctbp2l (C-terminal binding protein 2 like): enables, IBA
- pou5f3.2 (POU class 5 homeobox 3, gene 2): enables, ISS; IEA
- pou5f3.3 (POU class 5 homeobox 3, gene 3): enables, ISS; IEA

Genes annotated directly: enables, ISS (4):
nlk.2, rlim, tcf7l1, zyx

Genes annotated directly: enables, IEA (7):
- crebbp (CREB binding protein)
- ep300 (E1A binding protein p300)
- hdac1 (histone deacetylase 1)
- hdac11 (histone deacetylase 11)
- hdac2 (histone deacetylase 2)
- pou5f3 (POU class 5 homeobox 3, gene 1)
- smad2 (SMAD family member 2)

Further genes annotated to more specific terms (55):
ankrd1, ankrd2, ankrd42, bcl10, bcl3, birc5, cnot1, commd6, commd7, crtc1, crtc2, crtc3, ctnnb1, daxx, dcaf1, dnaaf4, faf1, foxh1, hes1, id2, id3, id4, jup, kdm1a, lrif1,
med1, med1l, mlx, ncoa1, ncoa2, ncoa3, nfkbia, nfkbie, nr0b1, nr0b2, nr4a1, nr4a3, nrip1, nsd1, nsd2, pagr1, ppargc1a, prkcb, rara, rarb, rarg, rxra, rxrb, rxrg, sin3a,
smarce1, trib1, wwp2, zfpm1, zfpm2

GO term: DNA-binding transcription factor binding
Binding to a DNA-binding transcription factor, a protein that interacts with a specific DNA sequence (sometimes referred to as a motif) within the regulatory region of a gene to modulate transcription.
Identifier: GO:0140297
Parent terms: is a transcription factor binding
Child terms with annotated genes: cAMP response element binding protein binding (3); bHLH transcription factor binding (5); RNA polymerase II-specific DNA-binding transcription factor binding (48)
